Organism: Homo sapiens
Source: Rat Genome Database disease ontology annotations
Evidence codes: IAGP association of genotype and phenotype; IEP expression pattern; ISS sequence or structural similarity

Genes annotated directly (8):
- IFNL3 (interferon lambda 3): severity, IAGP PMID:24293567
- ABCB1 (ATP binding cassette subfamily B member 1): susceptibility, IAGP PMID:28453396
- TNF (tumor necrosis factor): IEP PMID:19860001
- CXCL10 (C-X-C motif chemokine ligand 10): IEP PMID:18775023
- CD86 (CD86 molecule): IEP PMID:23840845
- IFNL4 (interferon lambda 4 (gene/pseudogene)): severity, IAGP PMID:24293567
- TSLP (thymic stromal lymphopoietin): ISS from MouseDO
- TCN2 (transcobalamin 2): IEP PMID:3574578

Further genes annotated to more specific terms (2):
FCGR3A, AICDA

Disease: cryoglobulinemia
A hypersensitivity reaction type IV disease that involves large amounts of cryoglobulins in the blood which become thick or gel-like in cold temperatures.
Identifier: DOID:2917
Synonyms: cryoglobulinemias; cryoimmunoglobulinaemia
Parent terms: is a hypersensitivity reaction type IV disease; is a vascular hemostatic disease; is a Paraproteinemias
Child terms with annotated genes: cryoglobulinemic vasculitis (2); Familial Mixed Cryoglobulinemia (1)
